# retinitis pigmentosa 57

Organism: Homo sapiens
Source: Rat Genome Database disease ontology annotations
Evidence codes: IAGP association of genotype and phenotype

A retinitis pigmentosa that has material basis in mutation in the PDE6G gene on chromosome 17q25.3.

Genes annotated directly (1):
- PDE6G (phosphodiesterase 6G): IAGP from OMIM

Identifier: DOID:0110407
Synonyms: PDE6G-RELATED DISORDERS; PDE6G retinitis pigmentosa; RP57
Parent terms: is a autosomal recessive disease; is a retinitis pigmentosa
